Compound: AVASIMIBE
Species: Homo sapiens
Database: Probes & Drugs

Targets (5):
- ACAT1 (acetyl-CoA acetyltransferase 1): biochemical pActivity 5.02
- MAP2K3 (mitogen-activated protein kinase kinase 3): cellular pActivity 4.2
- MYC (MYC proto-oncogene, bHLH transcription factor): cellular pActivity 4.2
- SOAT1 (sterol O-acyltransferase 1): biochemical pActivity 4.63; cellular pActivity 6.07
- SOAT2 (sterol O-acyltransferase 2): biochemical pActivity 5.04
